Organism: Mus musculus
Source: Alliance of Genome Resources disease annotations
Evidence codes: IEA electronic annotation; TAS traceable author statement

Associated genes (1):
- Bbs2: implicated, TAS (Bbs2<tm1Vcs>) PMID:15539463; TAS (Bbs2<tm1.1Huss>) PMID:32620959 | implicated via orthology, IEA based on BBS2 (Hsa)

Disease: Bardet-Biedl syndrome 2
A Bardet-Biedl syndrome that has material basis in homozygous or compound heterozygous mutations in the BBS2 gene on chromosome 16q13.
Identifier: DOID:0110124
Synonyms: BARDET-BIEDL SYNDROME TYPE 2; BBS2; BBS2-RELATED CILIOPATHY
Parent terms: is a Bardet-Biedl syndrome
